Organism: Danio rerio
Source: Gene Ontology annotations
Aspect: biological process
Evidence codes: IMP mutant phenotype

Genes annotated directly (1):
- rgs2 (regulator of G protein signaling 2): acts upstream of or within, IMP PMID:27979767

GO term: negative regulation of neural crest formation
Any process that decreases the rate, frequency, or extent of neural crest formation. Neural crest formation is the formation of the specialized region of ectoderm between the neural ectoderm (neural plate) and non-neural ectoderm. The neural crest gives rise to the neural crest cells that migrate away from this region as neural tube formation proceeds.
Identifier: GO:0090301
Parent terms: is a negative regulation of epithelial to mesenchymal transition; is a regulation of neural crest formation
Regulates: negatively regulates neural crest formation
